integumental system (part 2 of 3)
Mus musculus, Alliance of Genome Resources curated wild-type expression

Identifier: EMAPA:17524
Parent terms: is a organ system
Child terms with annotated genes: skin (4653); integumental system gland (1082); mammary gland (1040); integumental system muscle (25); physiological umbilical hernia (65); nail (10); integumental system mesenchyme (46); integumental system placode (84); integument (874); mammary gland primordium (112); skin blood vessel (3)
Aspect: anatomical structure
Further genes annotated only to more specific terms: 3402

Genes expressed here, continued:
- Skida1: (TS23, RNA in situ) PMID:21267068
- Dusp16: (TS22, RNA in situ) PMID:14681479
- Kif4 (kinesin family member 4): (TS22, RNA in situ) PMID:14681479
- Hs3st2 (heparan sulfate (glucosamine) 3-O-sulfotransferase 2): (TS22, RNA in situ) PMID:14681479
- Mapk6: (TS22, RNA in situ) PMID:14681479
- Phpt1: (TS22, RNA in situ) PMID:14681479
- Ca2 (carbonic anhydrase 2): (TS22, RNA in situ) PMID:14681479
- Kif15: (TS22, RNA in situ) PMID:14681479
- Idh3a: (TS22, RNA in situ) PMID:14681479
- Atp2b3: (TS22, RNA in situ) PMID:14681479
- Spcs1: (TS22, RNA in situ) PMID:14681479
- Zfpm1: (TS22, RNA in situ) PMID:14681479
- Jun: (TS22, RNA in situ) PMID:14681479
- Pik3r1: (TS22, RNA in situ) PMID:14681479
- Maz: (TS22, RNA in situ) PMID:14681479
- Mybbp1a: (TS22, RNA in situ) PMID:14681479
- Ca8: (TS22, RNA in situ) PMID:14681479
- Csgalnact1: (TS22, RNA in situ) PMID:14681479
- Pcyt1a: (TS22, RNA in situ) PMID:14681479
- Gldc: (TS22, RNA in situ) PMID:14681479
- Foxo3: (TS22, RNA in situ) PMID:14681479
- Chkb: (TS22, RNA in situ) PMID:14681479
- Amfr: (TS19, RNA in situ) PMID:18537943
- Ephx1 (epoxide hydrolase 1, microsomal): (TS22, RNA in situ) PMID:14681479
- Nkx3-2: (TS22, RNA in situ) PMID:14681479
- Cxcl12: (TS22, RNA in situ) PMID:14681479
- Pdha1: (TS22, RNA in situ) PMID:14681479
- Smad1: (TS22, RNA in situ) PMID:14681479
- Pik3r3 (phosphoinositide-3-kinase regulatory subunit 3): (TS22, RNA in situ) PMID:14681479
- Smarcad1: (TS20, knock-in reporter) PMID:1489724; (TS20, RNA in situ) PMID:1489724
- Cyp26a1: (TS22, RNA in situ) PMID:14681479
- Stil: (TS22, RNA in situ) PMID:14681479
- Nfkb1: (TS22, RNA in situ) PMID:14681479
- Abca7: (TS22, RNA in situ) PMID:14681479
- Zeb2: (TS22, RNA in situ) PMID:14681479
- Prim1: (TS22, RNA in situ) PMID:14681479
- Gne (glucosamine (UDP-N-acetyl)-2-epimerase/N-acetylmannosamine kinase): (TS22, RNA in situ) PMID:14681479
- Gart: (TS22, RNA in situ) PMID:14681479
- Ptges2: (TS22, RNA in situ) PMID:14681479
- Ntrk3: (TS22, RNA in situ) PMID:14681479; (TS27, immunohistochemistry) PMID:15376326; 1 more
- Farsa: (TS22, RNA in situ) PMID:14681479
- Tyms: (TS22, RNA in situ) PMID:14681479; (TS23, RNA in situ) PMID:21267068
- Pla2g3: (TS22, RNA in situ) PMID:14681479
- Hand1: (TS22, RNA in situ) PMID:14681479
- Hsd17b12: (TS22, RNA in situ) PMID:14681479
- Glce: (TS22, RNA in situ) PMID:14681479
- Fh1 (fumarate hydratase 1): (TS22, RNA in situ) PMID:14681479
- Ldb3: (TS22, RNA in situ) PMID:14681479
- Pura: (TS22, RNA in situ) PMID:14681479
- Sec11a: (TS22, RNA in situ) PMID:14681479
- Ldhb: (TS22, RNA in situ) PMID:14681479
- Gstp1: (TS22, RNA in situ) PMID:14681479
- Vdac2: (TS22, RNA in situ) PMID:14681479
- Nrcam: (TS22, RNA in situ) PMID:14681479
- Agps: (TS22, RNA in situ) PMID:14681479
- Smpd2: (TS22, RNA in situ) PMID:14681479
- Atp1a1: (TS22, RNA in situ) PMID:14681479
- Chst2 (carbohydrate sulfotransferase 2): (TS22, RNA in situ) PMID:14681479
- Atp8a1 (ATPase phospholipid transporting 8A1): (TS22, RNA in situ) PMID:14681479
- Ugt2b34: (TS22, RNA in situ) PMID:14681479
- Slc38a7: (TS22, RNA in situ) PMID:14681479
- Gnmt (glycine N-methyltransferase): (TS22, RNA in situ) PMID:14681479
- mt-Atp6: (TS22, RNA in situ) PMID:14681479
- Acot3: (TS22, RNA in situ) PMID:14681479
- Lsamp: (TS22, RNA in situ) PMID:14681479
- G3bp1 (G3BP stress granule assembly factor 1): (TS22, RNA in situ) PMID:14681479
- Dpyd: (TS22, RNA in situ) PMID:14681479
- Adh4: (TS22, RNA in situ) PMID:14681479
- Frzb: (TS22, RNA in situ) PMID:14681479
- Kars1: (TS22, RNA in situ) PMID:14681479
- Wnk1: (TS22, RNA in situ) PMID:14681479
- Gas1: (TS22, RNA in situ) PMID:14681479
- Il10rb: (TS22, RNA in situ) PMID:14681479
- Smarca4: (TS22, RNA in situ) PMID:14681479
- Arhgap5: (TS22, RNA in situ) PMID:14681479
- Lig1: (TS22, RNA in situ) PMID:14681479
- Gnpat: (TS22, RNA in situ) PMID:14681479
- Srpk1: (TS22, RNA in situ) PMID:14681479
- Smad5: (TS22, RNA in situ) PMID:14681479
- Gpr101 (G protein-coupled receptor 101): (TS22, RNA in situ) PMID:14681479
- Entpd3: (TS22, RNA in situ) PMID:14681479
- Actr10: (TS22, RNA in situ) PMID:14681479
- Brwd1: (TS22, RNA in situ) PMID:14681479
- Sucla2: (TS22, RNA in situ) PMID:14681479
- Ldhc: (TS22, RNA in situ) PMID:14681479
- Acot2: (TS22, RNA in situ) PMID:14681479
- Pfkl (phosphofructokinase, liver, B-type): (TS22, RNA in situ) PMID:14681479
- Ganab: (TS22, RNA in situ) PMID:14681479
- Pld1: (TS22, RNA in situ) PMID:14681479
- Pex14: (TS22, RNA in situ) PMID:14681479
- Tmem50b: (TS22, RNA in situ) PMID:14681479
- Cbx1: (TS22, RNA in situ) PMID:14681479
- Adcy2: (TS22, RNA in situ) PMID:14681479
- Mif: (TS22, RNA in situ) PMID:14681479
- Zfp516 (zinc finger protein 516): (TS22, RNA in situ) PMID:14681479
- Slc12a9: (TS22, RNA in situ) PMID:14681479
- Ctsa: (TS22, RNA in situ) PMID:14681479
- Eno3: (TS22, RNA in situ) PMID:14681479
- Trp53bp2: (TS22, RNA in situ) PMID:14681479
- Gtf2e1: (TS22, RNA in situ) PMID:14681479
- Polr1b: (TS22, RNA in situ) PMID:14681479
- Nme1: (TS22, RNA in situ) PMID:14681479
- Gpx7: (TS22, RNA in situ) PMID:14681479
- Pcdhga9: (TS23, RNA in situ) PMID:21267068
- Msn: (TS23, RNA in situ) PMID:21267068
- Chrm3: (TS22, RNA in situ) PMID:14681479
- Frat2: (TS22, RNA in situ) PMID:14681479
- Mthfd1: (TS22, RNA in situ) PMID:14681479
- Pimreg: (TS23, RNA in situ) PMID:21267068
- Pde4a: (TS22, RNA in situ) PMID:14681479
- Jam2 (junction adhesion molecule 2): (TS22, RNA in situ) PMID:14681479
- Me3: (TS22, RNA in situ) PMID:14681479
- Stk38: (TS22, RNA in situ) PMID:14681479
- Fgf21: (TS22, RNA in situ) PMID:14681479
- Irx3: (TS20, RNA in situ) PMID:9817915; (TS25, RNA in situ) PMID:9817915
- Fzd10: (TS22, RNA in situ) PMID:14681479
- Ywhah: (TS22, RNA in situ) PMID:14681479
- Ndn: (TS22, RNA in situ) PMID:14681479
- Stk25: (TS22, RNA in situ) PMID:14681479
- Cdk5r1: (TS22, RNA in situ) PMID:14681479
- Cryzl1: (TS22, RNA in situ) PMID:14681479
- Pcdh9: (TS22, RNA in situ) PMID:14681479
- Zfp558: (TS22, RNA in situ) PMID:14681479
- Abcf2: (TS22, RNA in situ) PMID:14681479
- Gsn: (TS22, RNA in situ) PMID:14681479
- Alx3: (TS22, RNA in situ) PMID:14681479
- Ppox: (TS22, RNA in situ) PMID:14681479
- Map4k3: (TS22, RNA in situ) PMID:14681479
- Hoxa2: (TS22, RNA in situ) PMID:14681479
- Plod2: (TS22, RNA in situ) PMID:14681479
- Traf4: (TS22, RNA in situ) PMID:14681479
- Ube2g2: (TS22, RNA in situ) PMID:14681479
- Pole4: (TS22, RNA in situ) PMID:14681479
- Memo1: (TS22, RNA in situ) PMID:14681479
- Pde7a: (TS22, RNA in situ) PMID:14681479
- Ngfr: (TS22, RNA in situ) PMID:14681479
- Scaf4: (TS22, RNA in situ) PMID:14681479
- Cox7b: (TS22, RNA in situ) PMID:14681479
- Ephb6: (TS22, RNA in situ) PMID:14681479
- Gnai2: (TS22, RNA in situ) PMID:14681479
- Glb1: (TS22, RNA in situ) PMID:14681479
- Cerk: (TS22, RNA in situ) PMID:14681479
- Homer1: (TS22, RNA in situ) PMID:14681479
- Cbfb (core binding factor beta): (TS22, RNA in situ) PMID:14681479
- Syt11: (TS22, RNA in situ) PMID:14681479
- Igf1: (TS22, RNA in situ) PMID:14681479
- Tspo: (TS22, RNA in situ) PMID:14681479
- Hs3st4 (heparan sulfate (glucosamine) 3-O-sulfotransferase 4): (TS22, RNA in situ) PMID:14681479
- Sgk3: (TS22, RNA in situ) PMID:14681479
- Dapl1: (TS28, immunohistochemistry) PMID:15920738
- Camk2g: (TS22, RNA in situ) PMID:14681479
- Atp6v1a: (TS22, RNA in situ) PMID:14681479
- Uox: (TS22, RNA in situ) PMID:14681479
- Zfp423: (TS22, RNA in situ) PMID:14681479
- H2bc4: (TS22, RNA in situ) PMID:14681479
- Dhfr: (TS22, RNA in situ) PMID:14681479
- Glud1: (TS22, RNA in situ) PMID:14681479
- Zhx3: (TS22, RNA in situ) PMID:14681479
- Hars1: (TS22, RNA in situ) PMID:14681479
- Mau2: (TS22, RNA in situ) PMID:14681479
- Rora: (TS22, RNA in situ) PMID:14681479
- Chst15: (TS22, RNA in situ) PMID:14681479
- Cyp3a11: (TS22, RNA in situ) PMID:14681479
- Syt7: (TS22, RNA in situ) PMID:14681479
- Pbk: (TS22, RNA in situ) PMID:14681479
- Ahcy: (TS22, RNA in situ) PMID:14681479
- Mdk: (TS22, RNA in situ) PMID:14681479; (TS19, immunohistochemistry) PMID:8537330
- Uqcrh: (TS22, RNA in situ) PMID:14681479; (TS23, RNA in situ) PMID:21267068
- Got1: (TS22, RNA in situ) PMID:14681479
- Rdh13 (retinol dehydrogenase 13 (all-trans and 9-cis)): (TS22, RNA in situ) PMID:14681479
- Gpt: (TS22, RNA in situ) PMID:14681479
- Pcdhg: (TS22, RNA in situ) PMID:14681479
- Ca15: (TS22, RNA in situ) PMID:14681479
- Cnot6: (TS22, RNA in situ) PMID:14681479
- Pde7b (phosphodiesterase 7B): (TS22, RNA in situ) PMID:14681479
- Sema3f (sema domain, immunoglobulin domain (Ig), short basic domain, secreted, (semaphorin) 3F): (TS19, RNA in situ) PMID:9875739
- Fubp3: (TS22, RNA in situ) PMID:14681479
- Ephx2 (epoxide hydrolase 2, cytoplasmic): (TS22, RNA in situ) PMID:14681479
- Acox1: (TS22, RNA in situ) PMID:14681479
- Ctbp2: (TS20, RNA in situ) PMID:10567582
- Gja1: (TS22, RNA in situ) PMID:14681479
- Serpinf1: (TS22, RNA in situ) PMID:14681479; (TS23, RNA in situ) PMID:21267068
- Foxl1 (forkhead box L1): (TS22, RNA in situ) PMID:14681479
- Atp5pd (ATP synthase peripheral stalk subunit d): (TS22, RNA in situ) PMID:14681479
- Pou3f1: (TS22, RNA in situ) PMID:14681479
- Pak4: (TS22, RNA in situ) PMID:14681479
- Smc1a: (TS22, RNA in situ) PMID:14681479
- Sox5: (TS22, RNA in situ) PMID:14681479
- Uqcrb: (TS22, RNA in situ) PMID:14681479
- Notch2: (TS23, RNA in situ) PMID:21267068
- Ndufs1: (TS22, RNA in situ) PMID:14681479
- Atp1b3: (TS22, RNA in situ) PMID:14681479
- Slc39a4: (TS22, RNA in situ) PMID:14681479
- Ppp2r1a: (TS22, RNA in situ) PMID:14681479
- Lef1: (TS22, RNA in situ) PMID:14681479; (TS23, RNA in situ) PMID:11371349; 3 more
- Patz1: (TS22, RNA in situ) PMID:14681479
- Mapk3: (TS22, RNA in situ) PMID:14681479
- Slc25a3: (TS22, RNA in situ) PMID:14681479
- Foxd1: (TS22, RNA in situ) PMID:14681479
- Rcan1 (regulator of calcineurin 1): (TS22, RNA in situ) PMID:14681479
- Trit1: (TS22, RNA in situ) PMID:14681479
- Nfe2l2: (TS22, RNA in situ) PMID:14681479
- Ggt6: (TS22, RNA in situ) PMID:14681479
- Ascl2 (achaete-scute family bHLH transcription factor 2): (TS22, RNA in situ) PMID:14681479
- Nrtn: (TS22, RNA in situ) PMID:14681479
- Tm7sf3: (TS22, RNA in situ) PMID:14681479
- Calm2: (TS22, RNA in situ) PMID:14681479
- Kmt2d: (TS22, RNA in situ) PMID:14681479
- Rasip1: (TS23, RNA in situ) PMID:21267068
- Pank4: (TS22, RNA in situ) PMID:14681479
- Slc16a1: (TS22, RNA in situ) PMID:14681479
- Lalba (lactalbumin, alpha): (TS22, RNA in situ) PMID:14681479
- Ube4b: (TS22, RNA in situ) PMID:14681479
- Ttyh1: (TS22, RNA in situ) PMID:14681479
- Nsdhl: (TS22, RNA in situ) PMID:14681479
- Fgf7: (TS20, RNA in situ) PMID:11782400; (TS22, RNA in situ) PMID:14681479
- Mgat5: (TS22, RNA in situ) PMID:14681479
- Rpn1: (TS22, RNA in situ) PMID:14681479
- Ugt2a2: (TS22, RNA in situ) PMID:14681479
- Epha4: (TS22, RNA in situ) PMID:14681479
- Polr3h: (TS22, RNA in situ) PMID:14681479
- Gfap: (TS22, RNA in situ) PMID:14681479
- Gpld1: (TS22, RNA in situ) PMID:14681479
- Fgf1: (TS22, RNA in situ) PMID:14681479
- Atp6v0a4: (TS22, RNA in situ) PMID:14681479
- Klf13: (TS21, RNA in situ) PMID:11335124; (TS22, RNA in situ) PMID:14681479
- Ndufb10 (NADH:ubiquinone oxidoreductase subunit B10): (TS22, RNA in situ) PMID:14681479
- Pmm1: (TS22, RNA in situ) PMID:14681479
- Cyp4f13: (TS22, RNA in situ) PMID:14681479
- Slc32a1 (solute carrier family 32 (GABA vesicular transporter), member 1): (TS22, RNA in situ) PMID:14681479
- Irx2 (Iroquois homeobox 2): (TS22, RNA in situ) PMID:14681479
- Agpat2: (TS22, RNA in situ) PMID:14681479
- Wnt6: (TS22, RNA in situ) PMID:14681479
- Gls: (TS22, RNA in situ) PMID:14681479
- Adcy6: (TS22, RNA in situ) PMID:14681479
- Tnfrsf19: (TS20, RNA in situ) PMID:12972005
- Grb10: (TS23, RNA in situ) PMID:21267068
- Cdca4: (TS22, RNA in situ) PMID:16546331
- Bckdha: (TS22, RNA in situ) PMID:14681479
- Arg1: (TS22, RNA in situ) PMID:14681479
- Ptges: (TS22, RNA in situ) PMID:14681479
- Tfb2m: (TS23, RNA in situ) PMID:21267068
- E2f6: (TS22, RNA in situ) PMID:14681479
- Elk1: (TS22, RNA in situ) PMID:14681479
- Sim2: (TS22, RNA in situ) PMID:14681479
- Xpo1: (TS22, RNA in situ) PMID:14681479
- Aspa: (TS22, RNA in situ) PMID:14681479
- Slc9a8: (TS22, RNA in situ) PMID:14681479
- Phactr2 (phosphatase and actin regulator 2): (TS23, RNA in situ) PMID:21267068
- Dnajb9: (TS22, RNA in situ) PMID:14681479
- Ca13 (carbonic anhydrase 13): (TS22, RNA in situ) PMID:14681479
- Bdnf: (TS22, RNA in situ) PMID:14681479
- Elf2: (TS22, RNA in situ) PMID:14681479
- Wars2: (TS22, RNA in situ) PMID:14681479
- Mgst1 (microsomal glutathione S-transferase 1): (TS22, RNA in situ) PMID:14681479
- Tcf12: (TS22, RNA in situ) PMID:14681479
- Pgam2: (TS22, RNA in situ) PMID:17626619; (TS22, RNA in situ) PMID:14681479
- Cbx5 (chromobox 5): (TS22, RNA in situ) PMID:14681479
- Gstt1: (TS22, RNA in situ) PMID:14681479
- Plxnb2: (TS22, RNA in situ) PMID:14681479
- Rnf11: (TS22, RNA in situ) PMID:14681479
- Lgals1: (TS23, RNA in situ) PMID:21267068
- Acer3: (TS22, RNA in situ) PMID:14681479
- Wnt4 (WNT family member 4): (TS22, RNA in situ) PMID:14681479
- Kcnj15: (TS22, RNA in situ) PMID:14681479
- Ndufb9: (TS22, RNA in situ) PMID:14681479
- Elf4: (TS22, RNA in situ) PMID:14681479
- Wnt5a: (TS22, RNA in situ) PMID:11520664; (TS22, RNA in situ) PMID:14681479
- Alk: (TS23, immunohistochemistry) PMID:16458083; (TS21, immunohistochemistry) PMID:16458083; 1 more
- Spast: (TS22, RNA in situ) PMID:14681479
- Pkia (protein kinase inhibitor, alpha): (TS22, RNA in situ) PMID:14681479
- Lypla2: (TS22, RNA in situ) PMID:14681479
- Hs3st6: (TS22, RNA in situ) PMID:14681479
- Mafg: (TS22, RNA in situ) PMID:14681479
- Pold3: (TS22, RNA in situ) PMID:14681479
- Nt5m: (TS22, RNA in situ) PMID:14681479
- Ptprd: (TS22, RNA in situ) PMID:14681479
- Mtf2: (TS22, RNA in situ) PMID:14681479
- Mupc: (TS22, RNA in situ) PMID:14681479
- Ncf1: (TS22, RNA in situ) PMID:14681479
- Ptdss1: (TS22, RNA in situ) PMID:14681479
- Ninj1: (TS23, RNA in situ) PMID:21267068
- Spcs2: (TS22, RNA in situ) PMID:14681479
- Gabrb2: (TS22, RNA in situ) PMID:14681479
- Marcksl1: (TS22, RNA in situ) PMID:14681479
- Ctnnb1: (TS22, RNA in situ) PMID:14681479; (TS23, knock-in reporter) PMID:11371349; 1 more
- Mgp: (TS22, RNA in situ) PMID:14681479
- Atp5pf: (TS22, RNA in situ) PMID:14681479
- S100a10: (TS22, RNA in situ) PMID:14681479
- Rnaset2a: (TS22, RNA in situ) PMID:14681479
- Slc16a7: (TS22, RNA in situ) PMID:14681479
- Ddx5: (TS22, RNA in situ) PMID:14681479
- Bicral: (TS22, RNA in situ) PMID:14681479
- Adss2: (TS22, RNA in situ) PMID:14681479
- Atp6v1g1: (TS22, RNA in situ) PMID:14681479
- Apoe: (TS22, RNA in situ) PMID:14681479
- Sult2b1: (TS22, RNA in situ) PMID:14681479
- Sat1: (TS22, RNA in situ) PMID:14681479
- Atp1a2 (ATPase, Na+/K+ transporting, alpha 2 polypeptide): (TS22, RNA in situ) PMID:14681479
- Slc26a7: (TS22, RNA in situ) PMID:14681479
- Mis18a: (TS22, RNA in situ) PMID:14681479
- Bub1: (TS22, RNA in situ) PMID:14681479
- Farsb: (TS22, RNA in situ) PMID:14681479
- Pdgfra (platelet derived growth factor receptor, alpha polypeptide): (TS22, RNA in situ) PMID:14681479
- Chrd (chordin): (TS22, RNA in situ) PMID:14681479
- Stmn3: (TS22, RNA in situ) PMID:14681479
- Slc27a3: (TS22, RNA in situ) PMID:14681479
- Gata2 (GATA binding protein 2): (TS22, RNA in situ) PMID:14681479
- Tst (thiosulfate sulfurtransferase, mitochondrial): (TS22, RNA in situ) PMID:14681479
- Rps6ka2: (TS22, RNA in situ) PMID:14681479
- P3h4: (TS22, RNA in situ) PMID:14681479
- Pou3f2: (TS22, RNA in situ) PMID:14681479
- Rhobtb3: (TS23, RNA in situ) PMID:21267068
- Slc35c1: (TS22, RNA in situ) PMID:14681479
- Echdc2: (TS22, RNA in situ) PMID:14681479
- Nr1d2: (TS22, RNA in situ) PMID:14681479
- Alx4: (TS22, RNA in situ) PMID:14681479
- Acat2: (TS22, RNA in situ) PMID:14681479
- Fdft1: (TS22, RNA in situ) PMID:14681479
- Mccc1 (methylcrotonoyl-Coenzyme A carboxylase 1 (alpha)): (TS22, RNA in situ) PMID:14681479
- Dlst: (TS22, RNA in situ) PMID:14681479
- Lrig1: (TS22, RNA in situ) PMID:14681479
- Shroom1: (TS22, RNA in situ) PMID:14681479
- Tenm3: (TS22, RNA in situ) PMID:14681479
- Scd2: (TS22, RNA in situ) PMID:14681479
- Dnajc16: (TS22, RNA in situ) PMID:14681479
- Sfn: (TS22, RNA in situ) PMID:14681479
- Eno1: (TS22, RNA in situ) PMID:17626619; (TS22, RNA in situ) PMID:14681479
- Tln1: (TS23, RNA in situ) PMID:21267068
- Cda: (TS22, RNA in situ) PMID:14681479
- Aire (autoimmune regulator): (TS22, RNA in situ) PMID:14681479
- Suclg2: (TS22, RNA in situ) PMID:14681479
- Atp5f1b (ATP synthase F1 subunit beta): (TS22, RNA in situ) PMID:14681479
- Fgf20 (fibroblast growth factor 20): (TS22, RNA in situ) PMID:14681479
- Nde1: (TS23, RNA in situ) PMID:21267068
- Crat: (TS22, RNA in situ) PMID:14681479
- Lamc1: (TS22, RNA in situ) PMID:14681479
- Cant1: (TS22, RNA in situ) PMID:14681479
- Prc1 (protein regulator of cytokinesis 1): (TS22, RNA in situ) PMID:14681479
- Runx2: (TS22, RNA in situ) PMID:14681479
- Ogdh: (TS22, RNA in situ) PMID:14681479
- Tmpo (thymopoietin): (TS22, RNA in situ) PMID:14681479
- Cpb2: (TS22, RNA in situ) PMID:14681479
- Cnih1: (TS22, RNA in situ) PMID:14681479
- Tsc22d1: (TS22, RNA in situ) PMID:14681479
- Krtap12-1: (TS22, RNA in situ) PMID:14681479
- Neurod6: (TS22, RNA in situ) PMID:14681479
- Agpat5: (TS22, RNA in situ) PMID:14681479
- Tcf4: (TS22, RNA in situ) PMID:14681479
- Plcd1: (TS22, RNA in situ) PMID:14681479
- Mapkbp1: (TS22, RNA in situ) PMID:14681479
- Aldh3b2: (TS22, RNA in situ) PMID:14681479
- Impdh2: (TS22, RNA in situ) PMID:14681479
- Bmpr1a: (TS22, RNA in situ) PMID:14681479
- Shh: (TS20, RNA in situ) PMID:14623238; (TS21, RNA in situ) PMID:14530295; 1 more
- Gpi1: (TS19, RNA in situ) PMID:18537943; (TS22, RNA in situ) PMID:14681479
- Dusp9: (TS22, RNA in situ) PMID:14681479
- Txnrd1: (TS22, RNA in situ) PMID:14681479
- Dkk1: (TS22, RNA in situ) PMID:14681479
- Dusp22: (TS22, RNA in situ) PMID:14681479
- Fzd2: (TS22, RNA in situ) PMID:14681479
- Acsbg1: (TS22, RNA in situ) PMID:14681479
- Pnliprp1: (TS22, RNA in situ) PMID:14681479
- Cth: (TS22, RNA in situ) PMID:14681479
- L1cam: (TS22, RNA in situ) PMID:14681479
- Plod1: (TS22, RNA in situ) PMID:14681479
- Gstm5 (glutathione S-transferase, mu 5): (TS22, RNA in situ) PMID:14681479
- Hsd17b4: (TS22, RNA in situ) PMID:14681479
- Plpp1: (TS22, RNA in situ) PMID:14681479
- Foxj2: (TS22, RNA in situ) PMID:14681479
- Pla2g2f: (TS22, RNA in situ) PMID:14681479
- Ptch1: (TS23, RNA in situ) PMID:14597196; (TS20, RNA in situ) PMID:14597196
- Pdk3: (TS22, RNA in situ) PMID:14681479
- Lmo2: (TS22, RNA in situ) PMID:14681479
- Sertad4b: (TS22, RNA in situ) PMID:14681479
- Grm3: (TS22, RNA in situ) PMID:14681479
- Pdk1: (TS22, RNA in situ) PMID:14681479
- Otx1: (TS22, RNA in situ) PMID:14681479
- Tars1: (TS22, RNA in situ) PMID:14681479
- Ooep: (TS22, RNA in situ) PMID:14681479
- Hnf1b (HNF1 homeobox B): (TS22, RNA in situ) PMID:14681479
- Galk1: (TS22, RNA in situ) PMID:14681479
- Por: (TS22, RNA in situ) PMID:14681479
- Nme2: (TS22, RNA in situ) PMID:14681479
- Plcb4: (TS22, RNA in situ) PMID:14681479
- B3gat3: (TS22, RNA in situ) PMID:14681479
- Pln: (TS22, RNA in situ) PMID:14681479
- Ywhag: (TS22, RNA in situ) PMID:14681479
- Ppm1f: (TS23, RNA in situ) PMID:21267068
- Cdkn2c: (TS22, RNA in situ) PMID:14681479
- Tmem131l: (TS22, RNA in situ) PMID:14681479
- Itga4 (integrin alpha 4): (TS22, RNA in situ) PMID:14681479
- Syt1: (TS22, RNA in situ) PMID:14681479
- Hgd (homogentisate 1, 2-dioxygenase): (TS22, RNA in situ) PMID:14681479
- Acsl5: (TS22, RNA in situ) PMID:14681479
- Lancl1: (TS22, RNA in situ) PMID:14681479
- Aco2: (TS22, RNA in situ) PMID:14681479
- Ly96: (TS20, immunohistochemistry) PMID:10891475
- Cdkn1c: (TS22, RNA in situ) PMID:14681479
- Adcy4: (TS22, RNA in situ) PMID:14681479
- Art4: (TS22, RNA in situ) PMID:14681479
- Parva: (TS22, RNA in situ) PMID:14681479
- Nr2f6: (TS22, RNA in situ) PMID:14681479
- Fgf5: (TS22, RNA in situ) PMID:14681479
- Ptbp2: (TS22, RNA in situ) PMID:14681479
- E2f3: (TS22, RNA in situ) PMID:14681479
- Pitx1: (TS22, RNA in situ) PMID:14681479
- Trp53inp1: (TS22, RNA in situ) PMID:14681479
- Zfp36l1: (TS23, RNA in situ) PMID:21267068
- Lrrc3: (TS22, RNA in situ) PMID:14681479
- Gabpa: (TS22, RNA in situ) PMID:14681479
- Gsta4: (TS22, RNA in situ) PMID:14681479
- Chdh: (TS22, RNA in situ) PMID:14681479
- Islr: (TS23, RNA in situ) PMID:21267068
- Nos1 (nitric oxide synthase 1, neuronal): (TS22, RNA in situ) PMID:14681479
- Fgfr2: (TS22, RNA in situ) PMID:14681479
- Runx1: (TS22, RNA in situ) PMID:14681479
- Clybl: (TS22, RNA in situ) PMID:14681479
- Dct: (TS22, RNA in situ) PMID:14681479
- Neurog1: (TS22, RNA in situ) PMID:14681479
- Mansc1: (TS22, RNA in situ) PMID:14681479
- Polr2a: (TS22, RNA in situ) PMID:14681479
- Plxnb1: (TS22, RNA in situ) PMID:14681479
- Gpx3: (TS22, RNA in situ) PMID:14681479
- Ywhae: (TS22, RNA in situ) PMID:14681479
- Ctps1 (cytidine 5'-triphosphate synthase 1): (TS22, RNA in situ) PMID:14681479
- Pds5a: (TS22, RNA in situ) PMID:14681479
- Bdh2: (TS22, RNA in situ) PMID:14681479
- Setd1a: (TS22, RNA in situ) PMID:14681479
- Ube3c: (TS22, RNA in situ) PMID:14681479
- Trappc10: (TS22, RNA in situ) PMID:14681479
- Mapk8ip2 (mitogen-activated protein kinase 8 interacting protein 2): (TS22, RNA in situ) PMID:14681479
- Ephb2: (TS22, RNA in situ) PMID:14681479
- Mfng: (TS22, RNA in situ) PMID:14681479
- Slbp: (TS23, RNA in situ) PMID:21267068
- Cpt1c (carnitine palmitoyltransferase 1c): (TS22, RNA in situ) PMID:14681479
- Chrna4: (TS22, RNA in situ) PMID:14681479
- Mthfd1l: (TS22, RNA in situ) PMID:14681479
- Adh5: (TS22, RNA in situ) PMID:14681479
- Ttc3 (tetratricopeptide repeat domain 3): (TS22, RNA in situ) PMID:14681479
- Tab2: (TS22, RNA in situ) PMID:14681479
- Rpp25: (TS22, RNA in situ) PMID:14681479
- Syne1: (TS22, RNA in situ) PMID:14681479
- Plk2: (TS22, RNA in situ) PMID:14681479
- Polr2l: (TS22, RNA in situ) PMID:14681479
- Prdx3: (TS22, RNA in situ) PMID:14681479
- Calb1: (TS22, RNA in situ) PMID:14681479
- Paxbp1: (TS22, RNA in situ) PMID:14681479
- Pcbp3: (TS22, RNA in situ) PMID:14681479
- Cdk11b: (TS22, RNA in situ) PMID:14681479
- Gad2: (TS22, RNA in situ) PMID:14681479
- Itpk1: (TS22, RNA in situ) PMID:14681479
- Crtc2 (CREB regulated transcription coactivator 2): (TS22, RNA in situ) PMID:14681479
- Abcd3: (TS22, RNA in situ) PMID:14681479
- Lap3: (TS22, RNA in situ) PMID:14681479
- Ascl1: (TS22, RNA in situ) PMID:14681479
- Mcm7: (TS22, RNA in situ) PMID:14681479
- Fgf13 (fibroblast growth factor 13): (TS22, RNA in situ) PMID:14681479
- Sfrp5: (TS22, RNA in situ) PMID:14681479
- Pde1a: (TS22, RNA in situ) PMID:14681479
- Vamp2: (TS22, RNA in situ) PMID:14681479
- Smc3: (TS22, RNA in situ) PMID:14681479
- Selenop: (TS21, RNA in situ) PMID:18956332
- Ckmt1: (TS22, RNA in situ) PMID:14681479
- Polr3f: (TS22, RNA in situ) PMID:14681479
- Fgf10: (TS23, RNA in situ) PMID:11782400; (TS22, RNA in situ) PMID:14681479
- Adcy7: (TS22, RNA in situ) PMID:14681479
- Dll1: (TS22, RNA in situ) PMID:14681479
- Akap8: (TS22, RNA in situ) PMID:14681479
- Hipk2: (TS22, RNA in situ) PMID:14681479
- Bhlhe22: (TS22, RNA in situ) PMID:14681479
- Cad: (TS22, RNA in situ) PMID:14681479
- Zfp422: (TS23, RNA in situ) PMID:21267068
- Sem1: (TS22, RNA in situ) PMID:14681479
- Cox6b1 (cytochrome c oxidase, subunit 6B1): (TS22, RNA in situ) PMID:14681479
